Organism: Homo sapiens
Source: Gene Ontology annotations
Aspect: biological process
Evidence codes: IDA direct assay; IMP mutant phenotype; ISS sequence or structural similarity

Genes annotated directly (3):
- FLNA (filamin A): involved in, IMP PMID:26157139
- HDAC6 (histone deacetylase 6): involved in, IDA PMID:20308065; IDA PMID:23093407; ISS
- SIRT2 (sirtuin 2): involved in, IDA PMID:18722353; IDA PMID:24177535; ISS

Shown not to apply (1):
- SIRT2 : involved in, IDA PMID:24177535

GO term: tubulin deacetylation
The removal of an acetyl group from tubulin. An acetyl group is CH3CO-, derived from acetic [ethanoic] acid.
Identifier: GO:0090042
Parent terms: is a protein deacetylation
